GSK3B (glycogen synthase kinase 3 beta)
Homo sapiens, KEA3, PIPs library

Content: binding partners predicted by PIPs

Interacting proteins (16):
PDPK1, EIF2S2, JUNB, TXK, FRS3, PABPC1, PARD6A, PSEN1, ZAP70, JUN, APC, NAP1L1, PSEN2, ACTG1, RPS6KA5, ACTB
